regulation of bone mineralization
Canis lupus familiaris, Gene Ontology annotations

Any process that modulates the frequency, rate or extent of bone mineralization.

Identifier: GO:0030500
Parent terms: is a regulation of ossification; is a regulation of biomineral tissue development
Regulates: regulates bone mineralization
Child terms with annotated genes: positive regulation of bone mineralization (19); negative regulation of bone mineralization (10)
Aspect: biological process
Evidence codes: IBA biological aspect of ancestor; IEA electronic annotation

Genes annotated directly (3):
- BMP2K (BMP2 inducible kinase): involved in, IBA
- ECM1 (extracellular matrix protein 1): involved in, IBA; IEA
- ENPP1 (ectonucleotide pyrophosphatase/phosphodiesterase 1): involved in, IBA; IEA

Genes annotated directly: involved in, IEA (8):
BGLAP, CYP27B1, DDR2, MGP, NBR1, S1PR1, SGMS2, TWIST1

Further genes annotated to more specific terms (28):
ACTN3 ACVR1 AHSG ALOX5 ATRAID BCOR BMP4 BMP7 BMPR1A BMPR2 CCN1 CCR1 FBN2 FGF23 FZD9 GPM6B GREM1 ISG15 KL OSR1 PKDCC PTH PTK2B RFLNA RFLNB
SLC8A1 SRGN TMEM119
